endoribonuclease inhibitor activity (GO:0060698)
Mus musculus, miEAA, GO Annotations indirect mature

microRNAs (8):
mmu-miR-223-3p mmu-miR-149-5p mmu-miR-541-5p mmu-miR-18a-5p mmu-miR-363-5p mmu-miR-18b-5p mmu-miR-1955-3p mmu-miR-3964
